circadian temperature homeostasis
Sus scrofa, Gene Ontology annotations

Any homeostatic process in which an organism modulates its internal body temperature at different values with a regularity of approximately 24 hours.

Identifier: GO:0060086
Synonyms: circadian thermoregulation
Parent terms: is a temperature homeostasis; is a circadian rhythm
Aspect: biological process
Evidence codes: IEA electronic annotation

Genes annotated directly (3):
- NR1D1 (nuclear receptor subfamily 1 group D member 1): involved in, IEA
- EGR1 (early growth response 1): involved in, IEA
- TNFRSF11A (TNF receptor superfamily member 11a): involved in, IEA
